negative regulation of translation in response to endoplasmic reticulum stress
Macaca mulatta, Gene Ontology annotations

Any process that stops, prevents, or reduces the frequency, rate or extent of translation as a result of endoplasmic reticulum stress.

Identifier: GO:1902010
Synonyms: down regulation of protein biosynthetic process involved in ER stress response; down regulation of protein biosynthetic process involved in response to endoplasmic reticulum stress; down regulation of protein biosynthetic process involved in response to ER stress; down-regulation of protein biosynthetic process involved in ER stress response; down-regulation of protein biosynthetic process involved in response to endoplasmic reticulum stress; down-regulation of protein biosynthetic process involved in response to ER stress
Parent terms: is a negative regulation of translation in response to stress; is a regulation of translation in response to endoplasmic reticulum stress
Aspect: biological process
Evidence codes: IEA electronic annotation

Genes annotated directly (2):
- DNAJC3 (DnaJ heat shock protein family (Hsp40) member C3): involved in, IEA
- SESN2 (sestrin 2): involved in, IEA
